Set: apoe
Organism: Homo sapiens
Source: Harmonizome dataset GeneRIF Biological Term Annotations
Set type: biological term
Association: gene-biological term associations from literature-supported statements describing functions of genes
Measurement: association by literature curation
apolipoprotein E. The protein encoded by this gene is a major apoprotein of the chylomicron. It binds to a specific liver and peripheral cell receptor, and is essential for the normal catabolism of triglyceride-rich lipoprotein constituents. This gene maps to chromosome 19 in a cluster with the related apolipoprotein C1 and C2 genes. Mutations in this gene result in familial dysbetalipoproteinemia, or type III hyperlipoproteinemia (HLP III), in which increased plasma cholesterol and triglycerides are the consequence of impaired clearance of chylomicron and VLDL remnants. Alternative splicing results in multiple transcript variants. [provided by RefSeq, Nov 2014] (NCBI Entrez Gene Database, 348)

Genes (162):
ABCA1, ABCA7, ABCG2, ACE, ADAM17, ALDH2, APH1B, APOA1, APOA2, APOA4, APOA5, APOB, APOC1, APOC2, APOC3, APOD, APOE, APP, ATXN2, BACE1, BACE2, BAD, BCHE, BDNF, BIN1,
CARD10, CASP3, CAV1, CBS, CCL3, CCR2, CCR6, CD5L, CDK1, CDKN1A, CELF2, CES1, CETP, CHRNA4, CHRNA7, CLOCK, CLU, COMT, CR1, CRP, CTNNA3, CTSD, CYBA, CYBB, CYP2C19,
CYP2C9, CYP2D6, CYP46A1, CYP7A1, DAB1, DDX39B, EDN1, EDNRA, EGF, EIF2AK3, ESR1, ESR2, FASLG, FOXP2, GAB2, GLP1R, GRN, GSK3B, GSTP1, GSTT1, HFE, HLA-A, HMGCR, HP, HRAS,
HSPA1A, HSPA9, HSPG2, ICAM1, IDE, IFNG, IGF1, IL10, IL1A, IL1B, IL1RN, IL2, IL6, ITGB3, LCAT, LCT, LDLR, LEP, LETMD1, LHCGR, LIPC, LOXL1, LPL, LRP1, LRP8,
LRPAP1, MAPT, MBL2, MIR1908, MIR663A, MME, MMP3, MOBP, MSR1, MTHFR, MYOC, NEFL, NEWENTRY, NLRP3, NOS2, NOS3, NR1H3, NR1I2, NR4A1, OLR1, OSBPL1A, PARP1, PCSK9, PICALM, PLA2G7,
PLAUR, PLTP, PON1, PON2, PPARA, PPARD, PPARG, PRKCA, PRND, PRNP, PSEN2, PSENEN, RELN, RFC1, SAA1, SAA4, SCARB1, SERPINA3, SERPINE1, SET, SIGMAR1, SIRT2, SNCA, SORCS1, SST,
TIMP1, TLR4, TLR9, TMEM106B, TNF, TNMD, TOMM40, TOR2A, TP53, VCAM1, VEGFA, VLDLR
